Gene set: gossypol BOSS
Species: Homo sapiens
Database: Enrichr library DSigDB
Set type: genes related to a drug: targets, kinase assay hits, perturbation signatures and literature links
Resource: http://tanlab.ucdenver.edu/DSigDB/DSigDBv1.0/

Genes (56):
ARSA PPARD CBX1 BCL2L1 HPGD KAT2A GAA VCP TDP1 MPHOSPH8 GALK1 ATAD5 CYP19A1 POLI EHMT2 THRB STK33 MAP4K2 POLK TP53 BAZ2B YES1 MAPK1 AR ALOX15B
SLC12A5 CASP1 MTOR CYP3A4 PIN1 VDR S1PR4 CASP7 ABCB1 CYP1A2 KDM4E USP2 ATXN2 EIF4G1 ESR2 BLM CASP3 POLB BCL2 SMAD3 MCL1 MAPT RGS4 TSHR HSD17B10
RECQL FEN1 DRD1 ESR1 PTGER2 USP1
